microRNA set: Enterovirus Infection
Species: Homo sapiens
Database: miEAA, HMDD precursor

microRNAs (6):
hsa-mir-146a, hsa-mir-494, hsa-mir-370, hsa-mir-27a, hsa-mir-197, hsa-mir-30a
